Regulon: MYB62 binding targets
Species: Arabidopsis thaliana
Database: Plant Cistrome DAP-seq (O'Malley et al. 2016)
Family: MYB
Product: myb domain protein 62
GEO sample: GSM1925464
Assay: DAP-seq on native, methylated leaf genomic DNA
Peaks: 458
Target rule: peak summit from 1,000 bp upstream to 200 bp downstream of the gene start

Genes with a peak near their start (157):
ABCG6, AGF1, AL2, arpc2b, AT1G12000, AT1G12211, AT1G13340, AT1G14430, AT1G15002, AT1G15010, AT1G16950, AT1G24560, AT1G34047, AT1G34050, AT1G44970, AT1G45231, AT1G52820, AT1G64180, AT1G67855, AT1G68030, AT1G72240, AT1G73530, AT2G01023, AT2G07687, AT2G08986,
AT2G16870, AT2G18720, AT2G19385, AT2G21430, AT2G25530, AT2G29600, AT2G35580, AT2G35585, AT2G37478, AT2G37480, AT2G40116, AT2G41473, AT2G44130, AT2G44280, AT2G46550, AT3G02880, AT3G06440, AT3G11100, AT3G13660, AT3G14960, AT3G15070, AT3G15080, AT3G21330, AT3G27200, AT3G41761,
AT3G41762, AT3G41768, AT3G41979, AT3G47342, AT3G51400, AT3G55170, AT3G55180, AT3G57890, AT3G58700, AT3G60050, AT3G60060, AT3G60340, AT3G60770, AT3G60780, AT3G61113, AT3G61723, AT4G00695, AT4G03420, AT4G10510, AT4G17680, AT4G21323, AT4G21630, AT4G22485, AT4G24130, AT4G25885,
AT4G26940, AT4G27570, AT4G29970, AT4G30130, AT4G33865, AT4G37290, AT5G04885, AT5G05820, AT5G16160, AT5G19060, AT5G19485, AT5G23840, AT5G25970, AT5G27930, AT5G38320, AT5G38810, AT5G44730, AT5G45360, AT5G47510, AT5G47700, AT5G47710, AT5G52380, AT5G56365, AT5G60580, AT5G61865,
ATE2F2, ATR2, BASS2, CEL5, CIPK18, CPK14, CPK23, CRLK1, CYP71B14, CYP81D5, DMS11, EIF4G, eIFiso4G1, EMB1144, EMB1586, EMB2745, EXL4, G18F, GolS10, HSFA1E, HSL2, KAB1, KAT5, LCR27, LCR80,
LEC2, LOG2, LPR1, LysoPL2, MCC1, MEE3, MIR396b, MIR413, MYB89, NIP4;2, NUDT24, OTS2, PANK2, PEN2, PSL4, QWRF8, RAB8, RPS5, RRA2, RTFL15, SERAT1;1, sks5, SNOR77, SOS3, SPK1,
SVB, SWEET14, Tic20-IV, TLP1, TRX-M4, UMAMIT1, UTR6
